LINC02523
Homo sapiens, Enrichr library lncHUB lncRNA Co-Expression

Set type: genes whose expression correlates most with the named gene across public RNA-seq samples
Resource: https://amp.pharm.mssm.edu/lnchub/

Genes (100):
- ADAM32 (ADAM metallopeptidase domain 32)
- SIAH3 (siah E3 ubiquitin protein ligase family member 3)
- MEIS1 (Meis homeobox 1)
- RAPSN (receptor associated protein of the synapse)
- LPAR3 (lysophosphatidic acid receptor 3)
- MIPEP (mitochondrial intermediate peptidase)
- CCDC28A-AS1 (CCDC28A antisense RNA 1)
- ZNF93 (zinc finger protein 93)
- MYL11 (myosin light chain 11)
- CDR2L (cerebellar degeneration related protein 2 like)
- HEY2 (hes related family bHLH transcription factor with YRPW motif 2)
- MAGEB4 (MAGE family member B4)
- RSPO1 (R-spondin 1)
- LRRTM1 (leucine rich repeat transmembrane neuronal 1)
- RAB23 (RAB23, member RAS oncogene family)
- CYP2U1 (cytochrome P450 family 2 subfamily U member 1)
- RBM24 (RNA binding motif protein 24)
- MYL6B (myosin light chain 6B)
- HOMER2 (homer scaffold protein 2)
- RASL12 (RAS like family 12)
- RPS27A (ribosomal protein S27a)
- CHODL (chondrolectin)
- THYN1 (thymocyte nuclear protein 1)
- RPS10 (ribosomal protein S10)
- SOX12 (SRY-box transcription factor 12)
- MUC16 (mucin 16, cell surface associated)
- MYH3 (myosin heavy chain 3)
- TM2D2 (TM2 domain containing 2)
- NCAPD3 (non-SMC condensin II complex subunit D3)
- CHRND (cholinergic receptor nicotinic delta subunit)
- PRKCI (protein kinase C iota)
- MMP20 (matrix metallopeptidase 20)
- TATDN1 (TatD DNase domain containing 1)
- RPS17 (ribosomal protein S17)
- LINC03041 (long independently transcribed non-coding RNA 3041)
- UBE2E2 (ubiquitin conjugating enzyme E2 E2)
- SPRY3 (sprouty RTK signaling antagonist 3)
- SLC9C2 (solute carrier family 9 member C2 (putative))
- NPR1 (natriuretic peptide receptor 1)
- SPON1 (spondin 1)
- RFX3 (regulatory factor X3)
- AIMP1 (aminoacyl tRNA synthetase complex interacting multifunctional protein 1)
- RPS10-NUDT3 (RPS10-NUDT3 readthrough)
- AKAP19 (A-kinase anchoring protein 19)
- CCDC6 (coiled-coil domain containing 6)
- GJD4 (gap junction protein delta 4)
- ERI3 (ERI1 exoribonuclease family member 3)
- AGBL5 (AGBL carboxypeptidase 5)
- ISYNA1 (inositol-3-phosphate synthase 1)
- SOX17 (SRY-box transcription factor 17)
- NXNL2 (nucleoredoxin like 2)
- ZNF503 (zinc finger protein 503)
- ROR1 (ROR family WNT receptor 1)
- CHRNG (cholinergic receptor nicotinic gamma subunit)
- MYOG (myogenin)
- IMPG2 (interphotoreceptor matrix proteoglycan 2)
- FAM180B (family with sequence similarity 180 member B)
- MAK (male germ cell associated kinase)
- EMX2 (empty spiracles homeobox 2)
- WFDC8 (WAP four-disulfide core domain 8)
- GMNC (geminin coiled-coil domain containing)
- SCARF2 (scavenger receptor class F member 2)
- FAM218A (family with sequence similarity 218 member A)
- ZNF774 (zinc finger protein 774)
- ANKRD45 (ankyrin repeat domain 45)
- PRMT2IP (PRMT2 interacting protein)
- LRRIQ1 (leucine rich repeats and IQ motif containing 1)
- RHEB (Ras homolog, mTORC1 binding)
- ST6GALNAC5 (ST6 N-acetylgalactosaminide alpha-2,6-sialyltransferase 5)
- ACTC1 (actin alpha cardiac muscle 1)
- CFAP47 (cilia and flagella associated protein 47)
- CFAP54 (cilia and flagella associated protein 54)
- GPR21 (G protein-coupled receptor 21)
- KCNK15 (potassium two pore domain channel subfamily K member 15)
- KLK7 (kallikrein related peptidase 7)
- TNNT2 (troponin T2, cardiac type)
- OPRPN (opiorphin prepropeptide)
- WT1 (WT1 transcription factor)
- ZNF738 (zinc finger protein 738)
- CASQ2 (calsequestrin 2)
- BTG3 (BTG anti-proliferation factor 3)
- CDKN2A (cyclin dependent kinase inhibitor 2A)
- RPS8 (ribosomal protein S8)
- RNF150 (ring finger protein 150)
- POLR3F (RNA polymerase III subunit F)
- AHDC1 (AT-hook DNA binding motif containing 1)
- THSD4 (thrombospondin type 1 domain containing 4)
- CTXN1 (cortexin 1)
- OR5B12 (olfactory receptor family 5 subfamily B member 12)
- PRDX6 (peroxiredoxin 6)
- ZFP82 (ZFP82 zinc finger protein)
- OR5B2 (olfactory receptor family 5 subfamily B member 2)
- ACAD8 (acyl-CoA dehydrogenase family member 8)
- BTF3L4 (basic transcription factor 3 like 4)
- PTBP2 (polypyrimidine tract binding protein 2)
- DOK5 (docking protein 5)
- PARS2 (prolyl-tRNA synthetase 2, mitochondrial)
- KLHL14 (kelch like family member 14)
- LRTM1 (leucine rich repeat transmembrane protein 1)
- PTGS1 (prostaglandin-endoperoxide synthase 1)
